Organism: Mus musculus
Source: miEAA, miRTarBase mature

microRNAs (5):
- mmu-miR-466d-5p
- mmu-miR-466i-5p
- mmu-miR-466k
- mmu-miR-466l-5p
- mmu-miR-741-3p

microRNA set: Nab2
